ZNF48 (zinc finger protein 48)
Homo sapiens, ChEA3 tissue library, breast

Content: genes co-expressed with the factor in samples of this tissue

Co-expressed genes (300):
KIF22 MAZ PRMT6 BOLA1 ZNF629 DCTPP1 SMARCD2 SAPCD2 MRPS34 FLYWCH2 PPP4C ZNF768 TUFM DNPEP TARBP2 KRT18 GFER MCRS1 PSMD6 PGP TACO1 PPP1CA UFSP1 DCLRE1B ADRA2C
IPO4 UQCC4 HEATR6 RMND5B FAM120AOS TRIM37 NUDT16L1 DBNDD1 THEM6 CBX8 MCM7 UBFD1 FTSJ3 STARD10 CENPB ZNF687 SPATA2L NHP2 DPP3 IL17D B3GALNT1 RNF40 DDX23 MRPL28 CHMP1A
TBX2 BCAS3 AAMP DYNC2I2 ECI1 RPS6KB1 BCAS2 CDK4 RNF223 GTF3C1 PPM1D PTPA ZNRF1 FBP1 CHLSN TUBD1 DOLPP1 THOC7 CEP15 MRPL9 TIMELESS PAGR1 CDT1 POP7 APH1A
CBS ASCL2 PRRT3 RAB15 SLC25A38 NELFCD DDX28 RBM8A MKS1 ZNF512B BOD1 SPR GPR27 NTHL1 EARS2 ZDHHC12 TSEN54 RPUSD1 RITA1 ENSA KRT8 PRPF6 DDX49 DYNLL2 ZNHIT2
TLK2 CTCF MCM2 WDR5 MPG RAD51C TPD52L1 APPBP2 HMGN1 SDHAF1 SPTSSB PFDN4 BRIP1 GNB2 TEDC1 CTU2 ITPK1 ZBTB42 PSMD4 GID8 NRAS VPS72 TMEM205 TRAP1 UCK1
STRA13 CSDE1 PSPC1 AP1M2 LIG1 PYCR3 FNDC10 PUF60 SNRNP25 EEF2KMT RMI2 TBC1D30 NDUFB10 SMKR1 TYW2 DDX54 EIF3C SMG8 MISP ISOC1 ISOC2 LRATD2 METTL1 TRAPPC6A HIPK1
IMP4 FOXA1 SIKE1 CACNG4 PCCB NIPSNAP1 NR2C2AP TM7SF2 TMEM183A CBX2 TRMT61A USP32 AKT1 HENMT1 COIL PIERCE1 AP1S1 MREG MSX2 METRN ZNF786 UBTF HOXC13 TEDC2 MAGEF1
SF3B3 FBXL19 SLX9 TDH CXXC5 SLC25A1 TSFM TAF11 FIS1 FRAT2 CYB561 SAMD1 MRM2 ATMIN LYSET GABPB1 DNAJA3 AAGAB RAE1 APRT DSCAM CH507-9B2.3 COA4 MYBL2 REXO4
GOLT1A GRHL2 PSMD7 NACC1 TIMM29 EMP2 SULF2 ZNF572 EEF1A2 HSD17B10 PRMT1 MRPL10 SKA2 SPOUT1 PI4KB ECHS1 SLC25A10 BAMBI WDR25 NME2 MOAP1 BMP7 NMD3 BOLA2B PKMYT1
JPT2 GFRA1 TMEM52 PPP1R26 SERTAD3 HAUS4 SEPHS2 NDUFAB1 LEO1 RPL13 NOL11 MYO5C ZNF174 PYM1 SEZ6L2 CERS2 RPS2 ANTKMT G6PD TBC1D10B UNG PDAP1 SURF1 AP4B1 NCOA3
DCTN5 ZNF646 TIGD3 CDC50B MACROD1 ZNF837 POLR2J OSGIN2 DHX40 SETDB1 OXLD1 NOC2LP1 KARS1 STUB1 ESRP2 RNF139 RBM4 TMEM121 SRSF9 RCC1L CNNM3 ALYREF ARFGAP2 ZBTB12 LSM14B
YDJC RP11-178C3.8 ATP5MF-PTCD1 SAE1 ALKBH4 GLRX5 C8orf82 ADAMTS19 NUP210 RCE1 CERS1 SLC35B1 CCDC85C TFAP2C DRC4 ZFP1 INTS2 NBN SLC9A2 HCN2 HNRNPF SIVA1 POLE3 SEPHS1 ALDH5A1
